Disease: cerebellar atrophy, developmental delay, and seizures
Species: Xenopus tropicalis
Database: Alliance of Genome Resources disease annotations
Description: An autosomal recessive intellectual developmental disorder characterized by cerebellar atrophy, seizures, and severe developmental delay, including the inability to walk and speech limited to a few words only, that has material basis in homozygous mutation in the KCNMA1 gene on chromosome 10q22.
Identifier: DOID:0070740
Synonyms: CADEDS
Parent terms: is a autosomal recessive intellectual developmental disorder; is a epilepsy; is a Developmental Disabilities; is a primary cerebellar degeneration
Evidence codes: IEA electronic annotation

Associated genes (1):
- kcnma1 (potassium calcium-activated channel subfamily M alpha 1): implicated via orthology, IEA based on KCNMA1 (Hsa)
